lysophosphatidic acid phosphatase activity
Schizosaccharomyces pombe, Gene Ontology annotations

Catalysis of the reaction: lysophosphatidic acid + H2O = phosphate + monoacylglycerol.

Identifier: GO:0052642
Synonyms: 1-acyl-sn-glycerol 3-phosphatase activity; 2-lysophosphatidate phosphatase activity; LPA phosphatase activity; lysophosphatidate phosphatase activity
Parent terms: is a phosphatase activity
Aspect: molecular function
Evidence codes: IEA electronic annotation; ISO sequence orthology

Genes annotated directly (1):
- SPOM_SPBC4.06 (acid phosphatase): enables, IEA; ISO
